Xylocopa aruana: curated Gene Ontology annotations
Source: UniProt-GOA
Evidence codes: EXP inferred from experiment

extracellular region (cellular component, GO:0005576)
- P0DXZ4 (Xylotoxin(1)-Xa1a): located in, EXP PMID:36550366
- P0DXZ5 (Xylotoxin(2)-Xa2a): located in, EXP PMID:36550366
- P0DXZ6 (Phospholipase A2): located in, EXP PMID:36550366
